Organism: Drosophila melanogaster
Source: Gene Ontology annotations
Aspect: cellular component
Evidence codes: IBA biological aspect of ancestor; IGI genetic interaction

Genes annotated directly (2):
- Suv3 (Suv3 helicase): part of, IGI with PNPase PMID:31365523; IBA
- PNPase (Polynucleotide phosphorylase): part of, IGI with Suv3 PMID:31365523

GO term: mitochondrial degradosome
A mitochondrial protein complex with 3' to 5' exoribonuclease activity that participates in intron-independent turnover and processing of mitochondrial transcripts. In humans, the mitochondrial degradosome is a pentameric complex, and in yeast it exists as a heterodimer.
Identifier: GO:0045025
Synonyms: mtEXO
Parent terms: is a mitochondrial protein-containing complex; is a exoribonuclease complex
